glossopharyngeal nerve development
Danio rerio, Gene Ontology annotations

Various sensory and motor branches of the glossopharyngeal nerve supply nerve connections to the pharynx and back of the tongue. The branchial motor component contains motor fibers that innervate muscles that elevate the pharynx and larynx, and the tympanic branch supplies parasympathetic fibers to the otic ganglion.

Identifier: GO:0021563
Synonyms: cranial nerve 9 development; cranial nerve IX development
Parent terms: is a cranial nerve development
Child terms with annotated genes: glossopharyngeal nerve morphogenesis (1)
Aspect: biological process
Evidence codes: IMP mutant phenotype

Genes annotated directly (1):
- gli1 (GLI family zinc finger 1): acts upstream of or within, IMP PMID:10331983

Further genes annotated to more specific terms (1):
- cad (carbamoyl-phosphate synthetase 2, aspartate transcarbamylase, and dihydroorotase)
